abolished protein deacetylation during vegetative growth
Schizosaccharomyces pombe, PomBase single-locus phenotype annotations

A cellular process phenotype observed in the vegetative growth phase of the life cycle in which the deacetylation of one or more specific proteins, or of specific protein sites, does not occur.

Identifier: FYPO:0004486
Synonyms: protein deacetylation abolished during vegetative growth; protein deacetylation absent during vegetative growth
Parent terms: is a abolished protein modification during vegetative growth; is a abnormal protein deacetylation during vegetative growth

Genes whose perturbation gives this phenotype (1):
- hst2 (histone deacetylase, Sirtuin family, NAD-dependent Hst2): hst2delta (deletion, gel electrophoresis) PMID:18292091
